MP:0001304 cataract
Mus musculus, Enrichr library MGI Mammalian Phenotype 2017

Set type: genes associated with a phenotype

Genes (118):
Abcd1, Abl1, Adam17, Adamts18, Aff1, Agap1, Agl, Agps, Alx4, Arvcf, Bcar3, Bfsp1, Bfsp2, Bin3, Bmal1, Bmp4, Braf, Brd4, Bub1b, Cap2, Casp3, Casr, Cdc14b, Cdkn1c, Cdkn2a,
Col4a1, Col4a2, Cpox, Cryaa, Cryab, Crybb2, Crygc, Crygd, Cryge, Crygf, Ctnnb1, Cyb561, Cyba, Dctn5, Dnase1l2, Dnase2b, Dock5, Dsg1a, Dstn, Edar, Egfr, Ehd1, Ell2, Epha2, Ercc2,
Fabp3, Fgf9, Foxc1, Foxc2, Foxe3, Gja1, Gja3, Gja8, Gmnn, Gnpat, Golga1, Gpr161, Gpx1, Grip1, Grm6, GULOP, Hip1, Hs2st1, Hsd17b4, Hsf4, Lgr4, Lim2, Maf, Mapt, Mbnl1,
Mcph1, Mip, Mitf, Mlh1, Myh9, Myo15a, Nat1, Ncoa6, Ndrg1, Ndufs4, Nhs, Nsdhl, Nsun2, Nubp1, Oat, Pax6, Pcbd1, Pex7, Ggt1, Ccn3, Prmt3, Raf1, Rarb, Rb1, Rpl24,
Sema3f, Sgo1, Sipa1l3, Six5, Slc20a2, Slc30a4, Sord, Sparc, Spns2, Srebf2, Tcf7, Tdrd7, Tgfa, Trmt10a, Usp42, Wars1, Zic3, Zscan10
